THAP3 (THAP domain containing 3)
Homo sapiens, ChEA3, ARCHS4 co-expression library

Content: the 300 genes whose expression follows the factor's most closely across public RNA-seq samples

Co-expressed genes (300):
GADD45GIP1, TIMM13, POLR2L, ANAPC11, PSMA7, MEA1, SNU13, COX5B, UQCR11, POLR2J, MRPL52, ATP5MF, ELOB, MRPL11, TMEM258, POLR2F, TRAPPC2L, TRMT112, TIMM8B, TOMM5, NDUFA2, MRPL51, COX5A, NDUFAF3, AURKAIP1,
UQCC2, BOLA2, NDUFA11, LSM7, LSM4, NDUFB6, RNF181, ATOX1, JAGN1, EMG1, SERF2, UQCRQ, MRPL21, PFDN2, ATP6V1F, ATP6V1C2, PSMD8, CNPY2, MRPL27, PHPT1, MRPS21, COX6B1, NDUFA6, MRPS12, COPS6,
RPL36, COX6A1, NME1, DDTL, NDUFC2, NDUFB11, NDUFB4, RPL15, NDUFAB1, NDUFA3, UQCR10, LSM3, DTYMK, TXNDC17, POP7, TIMM17B, ATP5MC1, ROMO1, COX17, COA3, SF3B5, ATP6V0B, RBX1, HSD17B10, MRPL20,
NDUFB10, MRPL47, ATG10, NHP2, DYNLL1P7, MALSU1, UQCC3, PET100, MRPS26, EIF6, MRPS24, TMEM223, BLOC1S1, GNG5, HSBP1, COX4I1, BLTP2, SNRPD2, TMEM147, PAFAH1B3, ATP5MG, SEC61B, RPS19BP1, LAMTOR4, SNRPG,
MRPL55, MRPL57, NOP10, PDCD5, NUDC, SLIRP, RNASEH2C, GABARAP, GCSH, PTCD1, MRPL36, TRIP12, CIMIP2A, RPLP1, PSMA4, MIF, DDT, KRTCAP2, SP1, DMAC1, NAA10, RPS19, PSMG3, COXFA4, APRT,
UBE2L3, HINT1, RPS15, RAD9A, SPATS2, NDUFS5, NDUFA13, ITPA, LAMTOR5, PARK7, PRELID1, PUSL1, PSMB1, NDUFB2, ALKBH7, TOMM7, NDUFA7, SNRPC, LSMEM2, CISD1, CDC42BPB, PQBP1, TOMM22, PSMB3, GTF2I,
CHCHD1, SSBP1, CIAO2B, SNRNP25, EBP, COX7B, NAA38, COMMD5, EIF5AL1, ECH1, TXN2, SNRPD3, WNK1, PDRG1, COPS9, TIMM10, COX7A2, BOLA3, NDUFB8, YIF1A, CHCHD2, SNRPB2, PSMB7, SMIM26, ARHGEF12,
NUTF2, CENPW, CUTA, WDR83OS, MRPL22, SNRPF, DGUOK, PSMA5, RPP21, PSMA2, GEMIN7, ADRM1, NDUFC2-KCTD14, POLR2E, SIVA1, ZC3H7B, EDF1, RPUSD3, TMEM11, SRP14, MLYCD, SRRM2, MRPL14, PRICKLE4, PHB1,
UQCRC1, PTRHD1, LSM10, COA4, RAD23B, POLE4, HIGD2A, SPAG7, PPP1CA, GANAB, ARHGAP35, MRPL41, AP2S1, COX8A, APP, DNPH1, MRPS18C, ELOC, MRPL18, EXOSC3, GRIN3B, POLR2I, BRMS1, ATP5IF1, FAM120A,
DNLZ, BID, ALG3, DNAJC19, EMC6, PSMB5, JPT1, TCF20, TUFM, MRPS15, TBCB, DDX17, RPL26L1, MYH9, CNIH4, IMP3, PSMB2, SF3B6, HSPE1, NACA4P, P2RY11, KGD4, PAM16, EIF4EBP1, NSUN5,
ATP6V1G1, SCAMP3, SAMD11, TIMM17A, UGGT1, VPS72, MINK1, MRPL24, ESYT2, MRPL34, MIX23, HSPBP1, ABT1, LAMTOR2, NAXE, SMDT1, PSMB6, MACF1, ACTR2, SURF2, SSNA1, DGCR6, MYDGF, NSUN5P2, RPS27L,
RPAIN, MAD2L2, NFE2L1, NDUFAF2, BRK1, STOML2, ATP5PO, PICALM, TXN, NOL12, THAP7, NDUFS8, LSM2, IQGAP1, RPS14, TMEM208, NTMT1, COPE, HUWE1, COA8, SNRPD1, MRPL13, COX14, EEF1E1, UFD1
